NIM1K (NIM1 serine/threonine protein kinase)
Homo sapiens, KEA3, PhosphoNetworks.rawKSI library

Content: substrates found on protein microarrays (PhosphoNetworks)

Substrates (118):
ACVR2B, AGFG2, AK2, ANKS1A, ANXA2, ARAP1, ASAP3, ASPSCR1, ATF6, BCL6B, BFAR, CAMK2A, CBX1, CCDC25, CCNQ, CD99L2, CHEK2, CHGB, CIAO1, CNOT10, CPTP, CRIP2, CRK, CSRP1, CSRP2,
CSRP3, CSTF2T, DNAJB2, DUT, EIF4A2, EIF4A3, EIF4B, FGR, FOXN3, GPBP1L1, H2BC1, HAGH, HCLS1, HLCS, HNRNPK, HPCAL1, HSPA2, IL17B, IRF3, KHDC4, LAS1L, LIG1, LUZP1, MAGEB6, MBNL3,
MDM4, MED1, MIS18BP1, MRPL10, MT-CO1, MTA1, NAP1L1, NASP, NCBP2, NECAB1, NMRAL1, NOC2L, NUP133, ODC1, OLIG3, PCBP2, PKNOX1, PLG, POLR1C, POP7, PPIE, PQBP1, PRDM10, PRKACA, PRKAR1A,
PRKCD, PSMA6, PSPC1, RAB5B, RBBP5, RBM12, RBM17, RECQL, RIPK3, RNF141, RPS6KA2, RUVBL1, RUVBL2, RXRG, SAFB2, SARS1, SF3B4, SFMBT1, SMARCC2, SMPX, SNUPN, SRA1, SRSF4, SRXN1, STIP1,
STUB1, TCEAL6, TERF2IP, TGFB1I1, TMSB4XP8, TRIM28, TSC22D3, TTF2, UBB, UBXN1, UROS, XRCC4, ZBED1, ZBTB18, ZC3H7A, ZHX1, ZMYM3, ZYX
